# stress response to copper ion (GO:1990169)

Organism: Caenorhabditis elegans
Source: WormEnrichr library GO Biological Process AutoRIF Predicted zscore
Set type: genes predicted for the term from their co-expression with genes already linked to it

Genes (200):
aat-5, abts-3, ace-2, aexr-3, aldo-1, arcp-1, arrd-14, arrd-18, atln-2, azin-1, C02B8.12, C14A4.12, C26D10.6, C34B4.2, C45G7.13, camt-1, CC8.2, ccch-1, cct-7, cdk-14, cebp-1, ceh-18, ckr-2, clec-72, clh-2,
clik-2, daf-12, daf-5, dgk-5, DH11.5, dkf-2, dlk-1, dmsr-1, dmsr-8, dop-2, dyn-1, eat-6, egl-4, egl-8, ets-4, exc-7, exp-2, F20D6.8, F21D12.3, F28C1.3, F32B5.6, F32B5.7, F35B12.9, F41C3.2, F45D3.2,
F46G10.2, F47G3.1, feh-1, flp-19, frpr-5, gar-2, gbb-1, gbb-2, gfrl-1, glb-24, glt-4, gpcp-1, gst-5, gyg-1, H10E21.5, hda-4, hif-1, hlh-11, hsp-16.41, ida-1, ifbp-1, igeg-1, ilcr-1, K09E9.4, kcc-2,
kcnl-1, kin-1, kin-2, kin-29, klf-1, klp-4, klu-2, kvs-5, lec-3, let-756, lgc-39, lim-9, lin-14, lin-2, lite-1, M04G7.1, madf-9, mbl-1, mca-3, mdl-1, mec-1, mec-18, mec-4, mef-2, mnk-1,
mpz-1, mrp-1, mrp-2, msi-1, ncr-1, ncs-2, ncx-2, ncx-4, ndnf-1, nep-11, nep-2, nhr-1, nhr-185, nhr-45, nhr-6, nhr-85, nhr-88, nkb-1, nlg-1, nlp-14, nlp-99, npr-28, nrx-1, nssp-70, olrn-1,
osgn-1, pat-12, pde-1, pde-3, pde-4, pde-6, pdfr-1, pkc-1, plc-1, prk-1, ptl-1, pxl-1, qui-1, R02F11.2, R05A10.3, R06C1.6, R08C7.12, rbf-1, rgs-4, rpy-1, rskn-2, saeg-1, scpl-1, seb-3, set-18,
shk-1, shl-1, sipa-1, slc-17.5, slo-2, snf-3, srr-4, T01E8.1, T07F12.4, T12A7.2, T21B6.3, T22F7.4, T27F6.8, T28D6.5, T28H11.8, tax-6, tent-5, tmc-1, toe-4, tpa-1, trk-1, try-4, twk-17, twk-29, unc-10,
unc-103, unc-13, unc-14, unc-2, unc-23, unc-36, unc-49, unc-53, unc-58, unc-79, unc-9, vhp-1, W04B5.3, wdr-23, xbx-5, Y105C5A.15, Y42G9A.3, Y43E12A.2, Y70G10A.3, ZC190.4, ZC239.6, zfh-2, ZK121.2, ZK470.2, zyx-1
